craniofacial region
Homo sapiens, Harmonizome dataset TISSUES Text-mining Tissue Protein Expression Evidence Scores

Relating to both the face and the cranium. (BRENDA Tissue and Enzyme Source Ontology, BTO_0003370)

Set type: tissue
Association: protein-tissue associations from automated text-mining of biomedical literature
Measurement: association by text-mining

Genes (1320):
BMP2, ALPP, ALPL, ALPG, RUNX2, CDC73, BGLAP, FGFR2, PTH, MSX2, NOTCH1, CALCA, FANCL, BMP4, FGFR3, SPP1, NANS, NT5M, ACP3, SP7, MSX1, NF2, BMP7, DLX5, TNFRSF11B,
SHH, IGF1, SH3BP2, NCOA1, TGFB1, SOX9, PTCH1, HOXA2, CTNNBIP1, ASRGL1, ALX4, TMEM54, FAM120A, FGFR1, IHH, FGF8, TWIST1, SGO1, GJB6, PGRMC1, NF1, BMP3, NELL1, AMER1, FGF2,
COL1A1, BCS1L, ACAN, CTSK, IBSP, TNFSF11, MNX1, FN1, SOST, PTHLH, CKAP2, DLX6, TAC1, ENO2, MMP13, NOG, OMD, PAX3, FGF1, HAND2, MUL1, DLX3, SMUG1, WNT1, INS,
FOXD3, POMC, PCNA, THAP1, IL1B, BARX1, MEN1, HOXB1, SALL4, COPG1, COL2A1, FDPS, HOXA1, PIGY, KNG1, PAX9, BGN, TNC, COPA, NOCT, MMD, ALB, NPS, FUS, EYA1,
TGFB3, RPS6KB2, WRNIP1, B4GALT5, FOS, TP53, SLC25A29, TCOF1, ARID1B, MYH6, LRP5, PHC2, SIX1, PITX2, FOXI1, CRP, MMP9, SPARC, MMP8, SOD2, MMP2, PHOX2A, CD68, SATB2, MMP3,
GSN, S100B, PTGS2, TRH, EDN1, AMELX, ARPP21, PTH1R, CD34, RICTOR, PTER, OGN, NPY, HOXA3, AMELY, EFNB1, IL6, COL1A2, CALCR, ITGA2, OTX2, MEPE, KIF21A, SELENOH, PRKAR1A,
TRPV1, FGF3, HEBP1, NGF, IMPA1, TNF, SLC5A7, GDF5, GFAP, SST, PLAT, PRL, IL1A, GNRH1, FGF9, NAPG, AVP, LAX1, GHRH, SOX10, F8, TBX1, MCM8, PHEX, SYP,
GNAS, FOXI2, HOXB2, LEO1, B3GAT1, MMP1, IGFBP3, AOPEP, AMBN, RET, NEUROG1, DCN, TH, PRG4, CAMP, HBA2, ISL1, CHAT, TGFB2, CD79A, NFATC1, TFAP2A, DSPP, KLHL4, BMP6,
PAX6, F2, LMNA, TGFBR2, EYA2, ERCC6, PNOC, VIP, FOXC1, ANKH, TCIRG1, ROBO3, NUMB, PAX1, ZMPSTE24, FGF7, ACHE, CASR, EDNRA, WNT3A, TSPAN18, DBH, FGF10, AFP, VEGFA,
ESR1, FGFR4, ACE, BDNF, TIMP1, HBA1, ALX3, FGF4, FGF23, CPVL, LIF, C8orf33, ARL5C, GRHL3, SIX4, TWSG1, SOX3, GJA1, GLI3, SERPINB3, VCAN, EWSR1, FMOD, MBP, B3GALT2,
MYCN, IRF6, CCND1, MGP, GLI1, TF, GLB1, PAX7, OR10K2, IGF2, ASB12, AKR7A2, GDNF, ADAMTS5, PDGFB, B4GALNT2, JUN, CPED1, HECTD1, ADCK2, POU4F1, POLR2I, PLG, CAT, MYF5,
PAX2, CLCN7, MYOD1, GREM2, MGAM, PITX1, SHOX2, NBPF1, GDF10, GAL, ACP5, POLR2E, TWIST2, HTR1F, LEP, CTR9, CHN1, CASP3, PDYN, CDH2, RAB23, SDHD, ERCC6L, CST7, DKK1,
PLCL1, PERP, EDARADD, CHURC1, DDR2, AXIN2, MRGPRD, GUSB, WIPF2, FAT1, UBA52, PODXL2, WNT5A, FKTN, SFRP1, CD6, LTBP3, CNTD1, NES, WDFY2, MESP1, SMO, CHRD, TMCC1, PRSS21,
LTBP2, HOXB4, PDLIM7, INSL3, TSPO, DLX1, RBMS3, CD44, FBN1, HSPG2, FLVCR2, TBX15, SDHB, IFT122, TGFBR1, TRIM47, VDR, ERAS, FRS2, SMURF1, DCX, FUZ, FOXN3, NCF4, FLNA,
UNC45B, PTN, MEOX1, SKIC8, CNBP, AR, FBN2, TES, NCAM1, SRY, NRTN, HM13, MAEA, MSTN, CD4, TRIP12, ERCC8, CITED2, KLF10, CARD17P, HMX3, ENAM, DPYSL5, CFAP100, PPT1,
SOX5, COL11A1, TLX1, F3, PTGS1, PDE4DIP, BMP5, AKT1S1, TULP3, SEMA3A, EDA, DNTT, VGLL2, HAND1, VANGL2, CRISPLD2, COL10A1, WNT9A, ATXN3, CRABP1, SBDS, PTGER4, UFD1, MYOG, VSTM2B,
PLEKHG3, FMR1, CANX, IL1RN, POSTN, CD99, LAMA2, OSR2, LRP6, TNFRSF1B, HRAS, ALX1, CRLF1, NOS3, PLEKHF1, SPAG11A, SMAD5, TIMP2, SIX2, IARS1, KMT2A, DNAH8, MYBPC1, COMP, BLOC1S4,
CDH11, TCF21, TBX22, JAG1, EGFR, PIDD1, KRT8, PDGFRA, MKI67, P2RX3, TBX18, HGF, TTR, MRC2, PER2, OR10X1, BAG2, AKT1, PAK1IP1, C1QTNF3, SEMA3F, MTHFR, PRTG, NEUROD1, KIZ,
F5, RUNX1, SPAG11B, OPA1, TTC28, TG, CECR2, TNKS, EPHA4, COL6A1, KRT14, BMPR1A, GH1, GLI2, KIF3A, TBX20, CSN3, RUBCN, UBIAD1, DCT, PER1, MB, FGFR1OP2, ADAMTS10, ERBB4,
PIK3C2A, UROD, ALDH1A2, EMC3, GCG, HAS1, MOCS1, MIB1, PATE1, IVD, SCRT1, ERBB2, CALM2, CALM3, CALM1, LRTM1, LEF1, IL11RA, ERBB3, GHR, IGF1R, DTX4, SPRY1, FLRT2, EFNB2,
FOXP2, PRRC2A, UST, ADAM19, TOR1A, GALNS, HTR3A, RHOV, NPAT, AMD1, EIF2AK3, LYZ, CNTF, GDF6, CFAP74, KCTD5, NT5C2, SDHC, COL11A2P1, AQP4, NOTCH3, AMTN, TACR1, NOTCH4, CROT,
EPHB3, P2RX2, LMCD1, ALK, PTCH2, SCUBE3, CCN2, RBBP9, MESP2, NTF3, PRTN3, ABCB6, NEK10, CNTN3, CSN1S1, GP2, HTRA1, HOXB3, AVPR2, ETS1, MECP2, CCT3, KRT36, HHAT, CDKN2A,
ADAMTS18, LARS1, DRG2, MPO, ECEL1, ZIC5, KLK3, WDR20, GOLPH3, NLK, UBE2K, LOX, RAMP1, ELAVL3, EPHA3, HOXD4, MIS18BP1, H4C13, H4C16, SRC, SPIN4, CENPL, NRP1, GUCY2C, COL9A1,
HMX2, PGF, MLXIPL, NPR1, PJA1, TNFRSF11A, GABRA6, SMCP, SOSTDC1, MMP14, AP4E1, C1orf167, TSPAN9, STUB1, HNF4A, GGPS1, CHRFAM7A, SDHA, ODAPH, TLX3, DECR1, CRH, CTSC, CYP2C8, HES6,
SLC17A5, SCRT2, FUT2, IDS, F2RL1, SMAD4, SMARCB1, KRT19, MFAP4, RXFP2, JPT1, ADO, SMAD2, SETD1A, FOXC2, H4C3, H4C2, H4C1, H4C6, H4C5, H4C4, H4C12, H4C11, H4C9, H4C8,
H4C15, H4C14, OSM, SPAG1, ADA, DCAF7, EVC, PAX8, MECOM, OFD1, CPXCR1, SOX2, SOX6, CDH1, KAZALD1, RBM47, RIC8A, CNMD, CALB2, ACTB, SLC12A3, F2R, PER3, OR4F29, SEMA5A,
XRCC6, TFAP2B, NOVA2, NEUROG2, WNT16, TFDP3, ENPP1, PRNP, BAX, SURF1, CMTM6, MORF4, FOSB, LGI1, NSUN2, BAG1, DNPH1, ATF4, GHRL, AIF1, H3-3B, H3-3A, GAP43, CYP26C1, APOE,
MARS1, KLHL17, GAPDH, CXCL12, ACTG1, IFNB1, HPD, BMP2K, CNTFR, SH3BP5, ANO1, SERPINC1, IGFBP2, AP4S1, ZNF536, COL24A1, TSC2, SPNS2, PRKN, NGFR, RPS26P6, DLL1, MYL5, SHISA2, B2M,
CLEC4D, ESM1, GPC3, EN1, CHD7, RHOB, COL11A2, FBXO44, ARID4A, TBX2, ZIC1, SPRY2, GSC, PLCB4, LHX8, TWNK, HS1BP3, MARCHF7, RUNX3, ATP6V0A2, POLR2A, ATRAID, EPHB2, ELK3, GOT2,
HOPX, CXCL14, VIM, CXCL17, PROS1, ITM2A, SLC18A3, ICAM1, CTSS, MYF6, NFAT5, VWF, CHGA, WNT3, CADM1, CEP57, H3-7, GCDH, DMP1, SLC25A40, GGT2P, MYO1H, SEMA3D, INTS11, NRP2,
DKK2, DLX4, NPPC, HMX1, FOXS1, ADCY2, RARS1, PTP4A2, HOXC12, MCAM, IGFBP5, SLC7A11, GLDN, ANKRD11, PRELP, DRGX, RCE1, PAPLN, FTL, SUN1, SIX3, SZRD1, DRD2, CD3E, ATM,
KLK15, FMN1, TXNDC9, ZNHIT2, PLAU, SMAD7, USP6, GZMM, CP, WNT10B, MMUT, CYREN, SCN10A, GOT1, APP, FSCN1, RSPO4, DPYSL4, SCUBE1, MRI1, MAX, ARVCF, LGR6, GGT1, KRT7,
COL3A1, SRPX2, PSMB4, CRYBB2, TRPS1, EPHA2, ARHGEF1, CLEC2D, TIMP3, IGLJ3, MON1A, MPIG6B, FLI1, FGB, IL11, MED21, TNFRSF1A, RBFOX3, TXLNG, ITGA5, SEMG1, MYH8, KRT5, HSPB8, FZR1,
ZFPM1, CALB1, ADAR, ST18, IKBKG, NKD2, OTX1, COL5A1, AMH, AQP1, RPIA, RCL1, DNAJC15, IDUA, CYP26A1, CLDN6, CACNG4, FTH1, HEMK1, HDAC4, FRY, SERPINF2, NR3C1, PTGIR, MUSK,
GRHL2, HTR1A, IDH1, CTF1, SCN3A, APOL3, MBTPS1, GALR1, SMAD6, DKK3, DLK1, FUT4, FIGNL1, TMCO1, USH1G, GIMAP2, LSS, HOXD13, TRANK1, MAF, SF3B4, MATK, HOXC8, NHLH2, ALDH7A1,
PANK2, FBXO17, PTGDS, CSF1R, DCXR, ARSA, SLC25A16, RGMB, TPRG1L, ST13, GNAI3, BTG3, HESX1, LHX6, SERPINE1, PNN, SHOX, GPX1, LHX4, CBS, WNT7B, ADAM8, PPARG, MIB2, HPSE,
PHACTR4, ARHGEF16, POLR1D, AURKAIP1, TFAP2E, FOXG1, FGF17, HOXC13, NUMBL, TNXA, MLLT11, TNXB, EXT2, INHBE, MAPK14, FAM3C, IFITM2, CCL2, COL9A2, VPREB1, TAF1, RDH10, ASPM, DOC2A, HOXC9,
ADAM12, CALCRL, SOS1, VCL, DPT, MBD5, LTBP1, CEMP1, ZNF467, SLC2A1, PDPN, OCRL, BLVRA, PRIMA1, MSC, GRIN3B, FXYD5, HMCES, RAP1A, DYRK1A, PART1, AP2A2, LHX1, MYH15, AP4M1,
FGF6, CTSL, PHF3, PTPN11, CYP27B1, SF3B2, ASPN, LHX3, MDM2, CREB1, CDKN1C, FMN2, PLCB3, REN, RAB4A, NKX2-6, XYLT2, CYGB, F9, NDST1, MED13L, MAP2, GIMAP8, PRRX1, AHR,
AP4B1, PGR, EPB41, NTF4, KCTD11, ADCYAP1, NEUROD4, SOD3, EN2, FGD1, CRELD1, EPHB1, G6PD, KNTC1, MATN1, TUFT1, PTGFRN, ADAMTS4, KLRC3, VEGFB, FGF13, ANGPTL7, ANOS1, HTR1E, ACSL1,
OR10R2, SEPTIN2, TENM1, STT3A, SLC9B2, ADGRV1, CDH18, UAP1, LYVE1, MYOC, DDO, SLC4A4, APOC1, AQP3, FCGR3A, KRT17, EXT1, LCORL, MYH3, PSG6, TMEM26, KRT10, RCVRN, GAS6, CACNA2D3,
DNAJB6, UPF3B, MRPL49, TNMD, WDR72, CNTN2, P3H2, TMX1, NAT9, DUX4L4, DUX4L9, CTSA, ADAMTS1, RPL21, GALC, PHF20, CPLX3, NCAPG, SPRY3, JAG2, HTRA2, SUCLG2, ESR2, BMX, MYEF2,
MID1, EIF4A3, MGAT5, ERC1, ERC2, MRAP, APBA3, DNAJA1, NXT1, DYNLT1, GPD1L, CAPZA1, RIMS2, EGLN3, BIN1, MKX, NFATC2IP, MYH1, MMP20, FHL1, WARS1, OLIG2, IGF2-AS, P4HTM, PAPPA2,
CCT5, UGDH, KRT6B, ITM2B, KRT75, DPP7, FXYD1, DGAT2L6, GLMN, CHST3, ACVR1, UBE2V2, GALNT12, TNKS2, PLP2, RNF7, DPH1, TMC6, MAP4K3, ITGB2, JUNB, ADIG, COPB2, SLITRK1, APOL2,
MPG, CD82, HSP90AB1, DEFB105B, FGG, NDUFB8, ADAMTS3, CST11, IVL, IRAG2, ANKK1, MMP26, MED12, IGSF6, WNT2B, GABRD, PANX3, TYRP1, LUM, WDR5, OSCAR, TRPV4, HAS3, EDDM3A, NR2F6,
DYNC1I1, COX4I2, UTP3, DUSP6, SLA2, ADAMTSL2, TPR, RLN1, XPNPEP1, FKBP10, RNF40, EIF4EBP3, DSE, NIPBL, GTF2F1, NPBWR2, FEZF1, PASD1, SLC6A20, PSMA7, MIOS, BRINP3, DDN, GRIK4, GABRB3,
LIMD1, WIF1, CRCP, CDIP1, SDR9C7, KRT13, UNC45A, CBLN3, LTF, DSC3, DAND5, TBL3, OPLAH, EI24, DYRK1B, MYH14, MAP2K6, GLRA2, CAPN9, ETF1, KRT18, BMP1, CACNA1F, ELK1, SCN9A,
CSTB, CCAR1, HIVEP1, PLEKHM3, FYRD1, PCDH19, TLCD3A, UCHL5, FAIM2, RNF20, FNDC3B, CCT6A, PHB2, POLR2G, ALCAM, SLC20A2, CDKN1B, OSTC, CSHL1, SEC23A, YWHAB, CBLN4, NID2, MATN4, KIF13B,
PDE4A, NVL, NUCB1, LDB1, WDR11, PHF8, KCTD12, PHLDA1, PNMA2, HMMR, CCL15, DGKQ, GPS2, ATG4C, AKR1C3, CAV3, PRG2, NUCLEOLIN, SLURP1, TOP3A, LAP3, ITGAV, CAMK1D, GNAL, ACP1,
ANXA3, HAS2, RARRES1, ZFAT, TGFA, TRAF5, CACNA1C, CNOT8, NEK4, ENG, LIN9, CSRP1, SVIL, PNMA1, REG1B, BIN3, ATP2C1, SNRNP40, ADAM9, TRAF6, SACK1H, ACAA1, DCSTAMP, CREB3L3, CREG1,
CBLN2, CEACAM6, FEZF2, BMP8B, IGHG1, BICD1, NKX2-3, CREB3L2, FLNB, LOXL4, PLXNB1, RECQL5, POLK, TPM1, DEFB4A, LORICRIN, PTGES, TIMM13, CYP26B1, CHD3, SPG7, BOK, TMEM11, NOMO1, CILP,
IFNE, ADSL, OSTM1, ACP4, HCRTR1, WNT6, P2RX7, DR1, PDLIM1, ODAM, PITPNB, PIP, PABPC1, SPON2, ING2, TNFSF10, MTOR, NKX2-1, MLC1, PRKACB, CST3, RSPO2, MAP2K4, NR1D2, SUGP1,
HTR2B, PROK1, EHD1, LMX1B, PLEKHG5, BARX2, FXR2, COMT, CD59, MFAP5, GBA1, NACA3P, TGFBI, ONECUT3, BOC, MMP7, DCANP1, KCNJ2, OR5K2, NR4A2
